Phenotype: increased sterol level
Species: Mus musculus
Database: Mouse Genome Informatics, Mammalian Phenotype annotations of single-gene genotypes
Description: greater level of any of a group of predominantly unsaturated solid alcohols of the steroid group, usually with a hydroxyl group (OH) attached to the third carbon atom, and are present in the fatty tissues of plants and animals; sterols may be found either as free sterols, acylated, alkylated, sulfated, or linked to a glycoside moiety which can be itself acylated
Identifier: MP:0012226
Synonyms: increased steroid alcohol level
Parent terms: is a abnormal sterol level; is a increased lipid level
Child terms with annotated genes: increased cholesterol level (532); increased phytosterol level (2); increased brain sterol level (3); increased vitamin D level (3)
Further genes annotated only to more specific terms: 534

Genes whose perturbation gives this phenotype (1):
- Cyp27a1 (cytochrome P450, family 27, subfamily a, polypeptide 1): Cyp27a1<tm1Elt>/Cyp27a1<tm1Elt> PMID:11001949
